# hatching behavior

Organism: Xenopus tropicalis
Source: Gene Ontology annotations
Aspect: biological process
Evidence codes: IMP mutant phenotype

The specific behavior of an organism during the emergence from an egg shell. In Drosophila for example, the larva swings its head reiteratively through a semicircular arc, using its mouth hooks to tear apart the chorion in front of it and thus free itself from within the egg shell.

Genes annotated directly (1):
- magoh (mago homolog, exon junction complex subunit): acts upstream of or within, IMP PMID:14745953

Identifier: GO:0035187
Synonyms: hatching behaviour
Parent terms: is a behavior; part of hatching
